Organism: Macaca mulatta
Source: Gene Ontology annotations
Aspect: cellular component
Evidence codes: IEA electronic annotation

Genes annotated directly: part of, IEA (4):
ITGAV IGF1R IGF1 ITGB3

GO term: alphav-beta3 integrin-IGF-1-IGF1R complex
A protein complex that consists of an alphav-beta3 integrin complex bound to insulin-like growth factor-1 (IGF-1) and type I insulin-like growth factor receptor (IGF1R). IGF1R is a heterotetramer that consists of two alpha-subunits and two beta-subunits.
Identifier: GO:0035867
Parent terms: is a plasma membrane protein complex
